Gene set: PDLIM5
Species: Homo sapiens
Database: Harmonizome dataset Pathway Commons Protein-Protein Interactions
Description: PDZ and LIM domain 5. This gene encodes a member of a family of proteins that possess a 100-amino acid PDZ domain at the N terminus and one to three LIM domains at the C-terminus. This family member functions as a scaffold protein that tethers protein kinases to the Z-disk in striated muscles. It is thought to function in cardiomyocyte expansion and in restraining postsynaptic growth of excitatory synapses. Alternative splicing of this gene results in multiple transcript variants. [provided by RefSeq, Jan 2012] (NCBI Entrez Gene Database, 10611)
Link: http://www.ncbi.nlm.nih.gov/gene/10611
Set type: interacting protein
Association: protein-protein associations from low-throughput or high-throughput protein-protein interaction data
Measurement: association by data aggregation

Genes (467):
AARS1, ABCF1, ACACA, ACLY, ACOT13, ACTB, ACTBL2, ACTN1, ACTN4, ACTR3, AFDN, AHNAK, AIMP2, AKR1C1, ALDH1B1, ALDOA, ALK, ALYREF, ANP32A, ANP32B, ANXA1, ANXA2, AP2A1, AP2A2, AP2B1,
AP2M1, APOBEC3C, ARF6, ARHGAP9, ARHGEF1, ARL2, ARPC3, ARPC4, ATP5F1A, ATP5F1B, ATP5F1C, ATP6V1B2, BAG2, BAG6, BMI1, BMP2K, BROX, BZW2, C1QBP, CACNA1B, CACYBP, CALU, CAND1, CAP1, CAPZA1,
CAPZB, CBS, CBX3, CCT2, CCT4, CCT5, CDK13, CELF2, CENPF, CFL1, CKAP5, CLIC2, CLIC5, CLNS1A, CLTB, CLTC, CNN2, CNOT1, COMT, COPB1, COPE, CORO1B, CORO1C, CPNE1, CPSF6,
CPSF7, CSNK2A1, CSNK2B, DAB2, DDX1, DDX18, DDX47, DDX6, DGKZ, DHX15, DHX30, DIAPH1, DIMT1, DLD, DNAJB1, DSTN, ECPAS, EEF1B2, EEF2, EFTUD2, EIF2S3, EIF3B, EIF3F, EIF3K, EIF4A1,
EIF4A3, EIF4B, EIF4H, EIF5, EIF5B, ELAVL1, EMG1, ENO1, EPB41, EPHA1, EPHB3, EPN1, EPS15, ERLIN2, ESYT1, ESYT2, FARSB, FAU, FDFT1, FEN1, FERMT3, FLNA, FLNB, FLOT1, FLOT2,
FN1, FN3K, FSCN1, FUS, G6PD, GAK, GALE, GAR1, GART, GDI2, GFI1B, GLRX3, GLUD1, GMPS, GNAI3, GSTK1, GSTO1, GTPBP4, H1-5, H2AC1, H2AZ2, H2BC11, H2BC12L, HADHA, HDAC1,
HMGA1, HMGB1, HMGB2, HNF4A, HNRNPDL, HNRNPF, HNRNPH2, HNRNPK, HSPA1B, HSPA5, HSPG2, IDI1, IGF2BP3, IGF2R, ILF3, ILK, IMPDH2, INSL6, IPO11, IPO4, IPO5, IQGAP1, IRF7, IRS4, ITGA4,
ITGA5, ITGAV, ITGB1, ITK, ITPR3, JAK2, JAK3, KANK2, KARS1, KIDINS220, KPNA2, KPNB1, KRT1, KRT10, KRT18, KRT2, KRT31, KRT5, KRT74, LASP1, LCP1, LDHA, LDHB, LGALS1, LMNB1,
LRBA, LRRC59, LSM12, MACF1, MAP2K4, MAP2K7, MAP3K1, MAP3K5, MAP4, MAPK8IP3, MAPRE1, MARK1, MCM2, MCM3, MCM6, MDH2, MDN1, MEP1B, METTL1, MIDEAS, MPP1, MRPL13, MRPS23, MRPS28, MRPS34,
MRPS6, MRTO4, MSN, MTIF2, MYH10, MYH9, MYL12B, MYL4, MYL6, MYLK, NAA15, NACA, NAPA, NAPG, NARS1, NAT10, NCBP1, NDUFA2, NDUFA5, NDUFA7, NDUFA9, NDUFS3, NDUFV2, NECAP2, NHP2,
NOP58, NPLOC4, NPM1, NUCLEOLIN, NUP155, NUP205, NUP210, OLA1, PA2G4, PAFAH1B2, PAICS, PCNA, PDAP1, PDCD10, PDCD5, PDE12, PDHB, PDIA6, PDX1, PELP1, PFKL, PFKP, PGAM5, PGK1, PHB1,
PHGDH, PI4KA, PICALM, PIK3R2, PKM, PLCB2, PLCG1, PLIN3, POLR1C, POLR2C, PPID, PPP1CA, PPP2CA, PPP2R1A, PPP2R5E, PRDX3, PRDX6, PRKCB, PRKCE, PRKCG, PRMT1, PRMT5, PRPF19, PRPF4, PRPS2,
PSMA2, PSMA5, PSMA6, PSMB1, PSMB2, PSMB3, PSMB5, PSMC6, PSMD11, PSMD13, PSMG1, PSMG2, PTGES3, PTPRK, PUF60, QARS, QKI, RAB10, RAB11B, RAB35, RAB5C, RAB7A, RAC1, RAD17, RAD23B,
RAE1, RALY, RAP1B, RAP2B, RBBP4, RBM12, RCC1, RCC2, RNF2, RNH1, RPA1, RPA2, RPL10A, RPL12, RPL13A, RPL14, RPL15, RPL21, RPL23A, RPL24, RPL27A, RPL28, RPL29, RPL31, RPL35,
RPL36, RPL4, RPL5, RPL6, RPL7, RPL8, RPLP2, RPN1, RPS10, RPS15, RPS16, RPS23, RPS24, RPS25, RPS26, RPS7, RSU1, RTCB, RTRAF, RUVBL2, SAR1A, SCRIB, SEC22B, SEC23B, SEC24C,
SEC61B, SEPTIN2, SEPTIN9, SET, SF1, SF3A3, SF3B1, SH3GL3, SIN3A, SIPA1, SLC25A1, SLC3A2, SMAP2, SMC6, SMCHD1, SNAP23, SND1, SNRNP70, SNRPA, SNRPB, SNRPD3, SNRPE, SNU13, SOCS1, SOCS5,
SPTBN1, SRI, SRP14, SRSF1, SRSF3, SRSF9, SSB, SSBP1, ST13, STAT3, STIP1, STOM, STON2, STX4, STXBP3, SUB1, SUMO1, SUMO2, SUMO3, SUPT5H, SUZ12, SYNCRIP, TARS1, TFAM, TFRC,
TGM2, TK1, TKT, TLN1, TPD52, TPM3, TPR, TRAP1, TRIM39, TTC9C, TTLL12, TUBB4B, TUBB6, U2AF1, UBA2, UBASH3A, UBC, UBE2L3, UBE2M, UBE2N, USP15, USP39, VAPA, VASP, VCL,
VPS26A, VPS28, VPS35, XPO1, XRCC5, XRCC6, YBX1, YES1, YTHDF2, YWHAB, YWHAE, YWHAG, YWHAH, YWHAQ, YWHAZ, ZW10, ZYX
